# autosomal dominant intellectual developmental disorder 19

Organism: Danio rerio
Source: Alliance of Genome Resources disease annotations
Evidence codes: IEA electronic annotation

An autosomal dominant intellectual developmental disorder that has material basis in an autosomal dominant mutation of the CTNNB1 gene on chromosome 3p22.1.

Associated genes (2):
- ctnnb1 (catenin beta 1): implicated via orthology, IEA based on CTNNB1 (Hsa)
- ctnnb2 (catenin, beta 2): implicated via orthology, IEA based on CTNNB1 (Hsa)

Identifier: DOID:0070049
Synonyms: autosomal dominant mental retardation 19; autosomal dominant non-syndromic intellectual disability 19; CTNNB1-RELATED SYNDROMIC INTELLECTUAL DISABILITY; MRD19; NEDSDV; neurodevelopmental disorder with spastic diplegia and visual defects
Parent terms: is a autosomal dominant intellectual developmental disorder
